Set: insulin-like growth factor receptor binding
Species: Homo sapiens
Database: Harmonizome dataset GO Molecular Function Annotations 2015
Description: Interacting selectively and non-covalently with the insulin-like growth factor receptor. (Gene Ontology, GO_0005159)
Link: http://amigo.geneontology.org/amigo/term/GO:0005159
Set type: molecular function

Genes (15):
ARRB1, GNAS, IGF1, IGF2, INS, INSL4, INSR, IRS1, PIK3R1, REN, SHC1, SOCS1, SOCS2, YWHAG, YWHAH
